protein-glutamic acid ligase activity
Bos taurus, Gene Ontology annotations

Catalysis of the posttranslational transfer of one or more glutamate residues to a specific residue on a target protein.

Identifier: GO:0070739
Synonyms: protein glutamylase activity; protein-glutamate ligase activity
Parent terms: is a acid-amino acid ligase activity; is a catalytic activity, acting on a protein
Child terms with annotated genes: tubulin-glutamic acid ligase activity (5); protein-glutamic acid ligase activity, elongating (2)
Aspect: molecular function
Evidence codes: IEA electronic annotation

Genes annotated directly (1):
- TTLL4 (tubulin tyrosine ligase like 4): enables, IEA

Further genes annotated to more specific terms (4):
TPGS1, TTLL1, TTLL6, TTLL9
